Organism: Rattus norvegicus
Source: Gene Ontology annotations
Aspect: biological process
Evidence codes: ISO sequence orthology

Genes annotated directly (2):
- C4bpb (complement component 4 binding protein, beta): involved in, ISO
- C4bpa (complement component 4 binding protein, alpha): involved in, ISO

Further genes annotated to more specific terms (9):
- C3 (complement C3)
- Colec10 (collectin subfamily member 10)
- Colec11 (collectin sub-family member 11)
- Fcnb (ficolin B)
- Masp1 (MBL associated serine protease 1)
- Masp2 (MBL associated serine protease 2)
- Mbl2 (mannose binding lectin 2)
- Myo18a (myosin XVIIIa)
- Pla2g5 (phospholipase A2, group V)

GO term: regulation of opsonization
Any process that modulates the frequency, rate or extent of opsonization.
Identifier: GO:1903027
Parent terms: is a regulation of immune effector process; is a regulation of cellular process
Regulates: regulates opsonization
Child terms with annotated genes: positive regulation of opsonization (9)
